regulation of Notch signaling pathway (GO:0008593)
Caenorhabditis elegans, WormEnrichr library Coexpression Predicted GO Biological Process 2018

Set type: genes predicted for the term from their co-expression with genes already linked to it

Genes (113):
- afd-1 (Afadin;FHA domain-containing protein;PDZ domain-containing protein)
- aka-1 (FYVE-type domain-containing protein)
- ama-1 (DNA-directed RNA polymerase II subunit RPB1)
- ani-1 (Anillin-like protein 1)
- apr-1 (Adenomatous polyposis coli protein;Adenomatous polyposis coli protein-related protein 1)
- C33A11.2 (Aa_trans domain-containing protein)
- cam-1 (Tyrosine-protein kinase receptor cam-1)
- capg-1 (Condensin complex subunit capg-1)
- cbp-1 (Protein cbp-1)
- cdc-14 (Tyrosine-protein phosphatase cdc-14)
- cdc-25.2 (M-phase inducer phosphatase;M-phase inducer phosphatase cdc-25.2)
- cdh-4 (Cadherin-4)
- cdl-1 (Histone RNA hairpin-binding protein)
- ced-4 (Cell death protein 4)
- ced-9 (Apoptosis regulator ced-9)
- chd-3 (Chromodomain-helicase-DNA-binding protein 3 homolog)
- clr-1 (Receptor-type tyrosine-protein phosphatase;protein-tyrosine-phosphatase)
- cnt-2 (Arf-GAP with ANK repeat and PH domain-containing protein cnt-2)
- coh-1 (Rad21/Rec8-like protein C-terminal eukaryotic domain-containing protein;Rad21_Rec8 domain-containing protein)
- cpt-1 (carnitine O-palmitoyltransferase)
- crb-1 (uncharacterized protein)
- crml-1 (CARMIL pleckstrin homology domain-containing protein)
- csk-1 (Serine-threonine/tyrosine-protein kinase catalytic domain-containing protein;Tyrosine-protein kinase csk-1)
- cyk-4 (Rac GTPase-activating protein 1)
- daf-1 (Cell surface receptor daf-1)
- depd-5 (DEP domain-containing protein)
- dog-1 (Helicase ATP-binding domain-containing protein)
- dpy-27 (Chromosome condensation protein dpy-27)
- ebax-1 (SWIM-type domain-containing protein)
- efn-4 (Ephrin-4)
- egl-27 (Egg-laying defective protein 27;GATA-type domain-containing protein)
- emb-5 (Suppressor of Ty 6 homolog)
- fsn-1 (F-box/SPRY domain-containing protein 1)
- fzr-1 (Fizzy-related protein homolog)
- gex-2 (Cytoplasmic FMR1-interacting protein homolog)
- gex-3 (Membrane-associated protein gex-3)
- glp-1 (glp-1/Notch intracellular domain)
- gon-14 (HAT C-terminal dimerization domain-containing protein)
- hcp-6 (Condensin-2 complex subunit hcp-6)
- hmp-1 (Alpha-catenin-like protein hmp-1;Vinculin)
- hmp-2 (Armadillo/beta-catenin-like repeat protein;Beta-catenin-like protein hmp-2)
- hmr-1 (Cadherin-related hmr-1)
- hst-6 (Heparan-sulfate 6-O-sulfotransferase)
- jmjd-2 (Lysine-specific demethylase 4)
- lag-1 (Suppressor of hairless protein homolog)
- lat-1 (Latrophilin-like protein 1)
- let-418 (Protein let-418)
- let-526 (ARID domain-containing protein)
- let-711 (CCR4-NOT transcription complex subunit let-711)
- let-765 (Protein strawberry notch homolog)
- lin-13 (Zinc finger protein lin-13)
- lin-36 (Protein lin-36)
- mbk-2 (Dual specificity tyrosine-phosphorylation-regulated kinase mbk-2)
- mcd-1 (Modifier of cell death)
- mcm-7 (DNA replication licensing factor MCM7)
- meg-1 (Protein meg-1)
- meg-2 (Protein meg-2)
- mel-11 (cGMP-dependent protein kinase interacting domain-containing protein)
- mes-1 (Protein mes-1)
- mes-4 (Histone-lysine N-methyltransferase mes-4)
- mex-5 (Zinc finger protein mex-5)
- mex-6 (Zinc finger protein mex-6)
- mrck-1 (Serine/threonine-protein kinase mrck-1;non-specific serine/threonine protein kinase)
- mtm-3 (Phosphatidylinositol-3,5-bisphosphate 3-phosphatase MTMR3)
- noca-1 (Non-centrosomal microtubule array protein 1)
- npp-10 (Nuclear pore complex protein Nup98)
- npp-3 (Nuclear Pore complex Protein)
- npp-7 (RanBP2-type domain-containing protein)
- pak-2 (Serine/threonine-protein kinase pak-2)
- panl-3 (PAN2-PAN3 deadenylation complex subunit PAN3)
- par-3 (PDZ domain-containing protein;Partitioning defective protein 3)
- patr-1 (Protein PAT1 homolog 1)
- pbrm-1 (Bromo domain-containing protein;HMG box domain-containing protein)
- pig-1 (Maternal embryonic leucine zipper kinase)
- pkn-1 (protein kinase C)
- pole-1 (DNA polymerase epsilon catalytic subunit)
- pos-1 (RNA-binding protein pos-1)
- pqe-1 (Putative RNA exonuclease pqe-1)
- prp-8 (Pre-mRNA-splicing factor 8 homolog)
- puf-6 (Pumilio domain-containing protein 6)
- pup-2 (PAP-associated domain-containing protein)
- rbr-2 (Lysine-specific demethylase rbr-2)
- rme-6 (Receptor-mediated endocytosis protein 6)
- sam-10 (Single-stranded DNA-binding protein homolog sam-10)
- sax-3 (Protein sax-3)
- scc-3 (Cohesin subunit scc-3)
- set-16 (PHD-type domain-containing protein)
- snrp-200 (U5 small nuclear ribonucleoprotein 200 kDa helicase)
- spat-3 (E3 ubiquitin-protein ligase RING2 homolog spat-3)
- spn-4 (RRM domain-containing protein)
- sqv-5 (Chondroitin sulfate synthase sqv-5;Hexosyltransferase)
- src-1 (Tyrosine protein-kinase src-1)
- srgp-1 (Rho-GAP domain-containing protein)
- ssl-1 (Helicase ssl-1)
- stt-3 (Dolichyl-diphosphooligosaccharide--protein glycosyltransferase subunit stt-3)
- sup-17 (Disintegrin and metalloproteinase domain-containing protein 10 homolog)
- sur-2 (Mediator of RNA polymerase II transcription subunit 23)
- tam-1 (RING-type domain-containing protein)
- ten-1 (EGF-like domain-containing protein;Teneurin-1;Tox-GHH domain-containing protein)
- tlk-1 (Protein kinase domain-containing protein;Serine/threonine-protein kinase tousled-like 1)
- tol-1 (TIR domain-containing protein)
- top-2 (DNA topoisomerase 2 top-2)
- trr-1 (Transcription-associated protein 1)
- ulp-2 (Ubiquitin-like protease 2;Ubiquitin-like protease family profile domain-containing protein)
- unc-40 (Netrin receptor unc-40)
- unc-71 (Disintegrin and metalloproteinase domain-containing protein unc-71)
- unc-84 (Nuclear migration and anchoring protein unc-84)
- vab-1 (Ephrin receptor 1)
- wdr-20 (WD repeat-containing protein 20 homolog;WD_REPEATS_REGION domain-containing protein)
- wnk-1 (Serine/threonine-protein kinase WNK)
- xpo-1 (Exportin-1 C-terminal domain-containing protein;Importin N-terminal domain-containing protein)
- zif-1 (Zinc finger-interacting factor 1)
- zipt-11 (Zinc transporter ZIP11)
